Organism: Homo sapiens
Source: Human Phenotype Ontology gene annotations
Further genes annotated only to more specific terms: 2705

Genes with this phenotype in their diseases (82):
- DUOXA2 (dual oxidase maturation factor 2): thyroid dyshormonogenesis 5 (OMIM:274900)
- TMC6 (transmembrane channel like 6): epidermodysplasia verruciformis, susceptibility to, 1 (OMIM:226400)
- CDKN2A (cyclin dependent kinase inhibitor 2A): Adrenocortical carcinoma (ORPHA:1501, frequent)
- RETREG1 (reticulophagy regulator 1): neuropathy, hereditary sensory and autonomic, type 2A (OMIM:201300)
- AGA (aspartylglucosaminidase): aspartylglucosaminuria (OMIM:208400)
- SERPING1 (serpin family G member 1): Hereditary angioedema type 1 (ORPHA:100050, very frequent)
- PEX26 (peroxisomal biogenesis factor 26): Neonatal adrenoleukodystrophy (ORPHA:44, very frequent)
- CPT1A (carnitine palmitoyltransferase 1A): Carnitine palmitoyl transferase 1A deficiency (ORPHA:156, very frequent)
- SLC17A5 (solute carrier family 17 member 5): Salla disease (OMIM:604369)
- TP53 (tumor protein p53): Adrenocortical carcinoma (ORPHA:1501, frequent)
- MSH4 (mutS homolog 4): 46,XX gonadal dysgenesis (ORPHA:243, occasional)
- PEX6 (peroxisomal biogenesis factor 6): Neonatal adrenoleukodystrophy (ORPHA:44, very frequent)
- PEX12 (peroxisomal biogenesis factor 12): Neonatal adrenoleukodystrophy (ORPHA:44, very frequent)
- SPIDR (scaffold protein involved in DNA repair): 46,XX gonadal dysgenesis (ORPHA:243, occasional)
- GH1 (growth hormone 1): short stature due to growth hormone qualitative anomaly (OMIM:262650)
- FLNA (filamin A): cardiac valvular dysplasia, X-linked (OMIM:314400)
- UBA1 (ubiquitin like modifier activating enzyme 1): infantile-onset X-linked spinal muscular atrophy (OMIM:301830)
- BMP15 (bone morphogenetic protein 15): 46,XX gonadal dysgenesis (ORPHA:243, occasional)
- NR5A1 (nuclear receptor subfamily 5 group A member 1): 46,XX gonadal dysgenesis (ORPHA:243, occasional)
- FIGLA (folliculogenesis specific bHLH transcription factor): 46,XX gonadal dysgenesis (ORPHA:243, occasional)
- NAT2 (N-acetyltransferase 2): acetylation, slow (OMIM:243400)
- SCN9A (sodium voltage-gated channel alpha subunit 9): neuropathy, hereditary sensory and autonomic, type 2A (OMIM:201300)
- MPO (myeloperoxidase): myeloperoxidase deficiency (OMIM:254600)
- FTL (ferritin light chain): Hereditary hyperferritinemia-cataract syndrome (ORPHA:163, very frequent)
- TERT (telomerase reverse transcriptase): Adrenocortical carcinoma (ORPHA:1501, frequent)
- AGXT (alanine--glyoxylate aminotransferase): Primary hyperoxaluria type 1 (ORPHA:93598, very rare)
- BNC1 (basonuclin zinc finger protein 1): 46,XX gonadal dysgenesis (ORPHA:243, occasional)
- CYP2D6 (cytochrome P450 family 2 subfamily D member 6 (gene/pseudogene)): Poor Drug Metabolism, CYP2D6-Related (OMIM:608902)
- OSTM1 (osteoclastogenesis associated transmembrane protein 1): Autosomal recessive malignant osteopetrosis (ORPHA:667, very frequent)
- HADHA (hydroxyacyl-CoA dehydrogenase trifunctional multienzyme complex subunit alpha): Long chain 3-hydroxyacyl-CoA dehydrogenase deficiency (ORPHA:5, frequent)
- PEX7 (peroxisomal biogenesis factor 7): Adult Refsum disease (ORPHA:773, very frequent)
- CTNNB1 (catenin beta 1): Adrenocortical carcinoma (ORPHA:1501, frequent)
- DMGDH (dimethylglycine dehydrogenase): Dimethylglycine dehydrogenase deficiency (ORPHA:243343, very frequent)
- WNK1 (WNK lysine deficient protein kinase 1): neuropathy, hereditary sensory and autonomic, type 2A (OMIM:201300)
- PEX3 (peroxisomal biogenesis factor 3): Neonatal adrenoleukodystrophy (ORPHA:44, very frequent)
- PEX5 (peroxisomal biogenesis factor 5): Neonatal adrenoleukodystrophy (ORPHA:44, very frequent)
- PHYH (phytanoyl-CoA 2-hydroxylase): Adult Refsum disease (ORPHA:773, very frequent)
- MTRR (5-methyltetrahydrofolate-homocysteine methyltransferase reductase): Folate-Sensitive Neural Tube Defects (OMIM:601634)
- PUS1 (pseudouridine synthase 1): Mitochondrial myopathy and sideroblastic anemia (ORPHA:2598, very frequent)
- PGR (progesterone receptor): Progesterone Resistance (OMIM:264080)
- NLRP3 (NLR family pyrin domain containing 3): Muckle-Wells syndrome (ORPHA:575, frequent)
- TPMT (thiopurine S-methyltransferase): poor metabolism of thiopurines 1 (OMIM:610460)
- TNFSF11 (TNF superfamily member 11): Autosomal recessive malignant osteopetrosis (ORPHA:667, very frequent)
- GLMN (glomulin): glomuvenous malformation (OMIM:138000)
- PEX10 (peroxisomal biogenesis factor 10): Neonatal adrenoleukodystrophy (ORPHA:44, very frequent)
- PSMC3IP (PSMC3 interacting protein): 46,XX gonadal dysgenesis (ORPHA:243, occasional)
- PRKAR1A (protein kinase cAMP-dependent type I regulatory subunit alpha): Adrenocortical carcinoma (ORPHA:1501, frequent)
- MTHFD1 (methylenetetrahydrofolate dehydrogenase, cyclohydrolase and formyltetrahydrofolate synthetase 1): Folate-Sensitive Neural Tube Defects (OMIM:601634)
- ACOX1 (acyl-CoA oxidase 1): Peroxisomal acyl-CoA oxidase deficiency (ORPHA:2971, very frequent)
- SNX10 (sorting nexin 10): Autosomal recessive malignant osteopetrosis (ORPHA:667, very frequent)
- PSAP (prosaposin): Metachromatic leukodystrophy, adult form (ORPHA:309271, occasional); Metachromatic leukodystrophy, juvenile form (ORPHA:309263, occasional); Metachromatic leukodystrophy, late infantile form (ORPHA:309256, occasional)
- MTR (5-methyltetrahydrofolate-homocysteine methyltransferase): Folate-Sensitive Neural Tube Defects (OMIM:601634)
- MRPS22 (mitochondrial ribosomal protein S22): 46,XX gonadal dysgenesis (ORPHA:243, occasional)
- NKX2-5 (NK2 homeobox 5): conotruncal heart malformations (OMIM:217095)
- ALDH5A1 (aldehyde dehydrogenase 5 family member A1): Succinic semialdehyde dehydrogenase deficiency (ORPHA:22, very frequent)
- HSD17B3 (hydroxysteroid 17-beta dehydrogenase 3): 46,XY disorder of sex development due to 17-beta-hydroxysteroid dehydrogenase 3 deficiency (OMIM:264300)
- PEX16 (peroxisomal biogenesis factor 16): Neonatal adrenoleukodystrophy (ORPHA:44, very frequent)
- LAMA2 (laminin subunit alpha 2): Laminin subunit alpha 2-related congenital muscular dystrophy (ORPHA:258, very frequent)
- HMGCS2 (3-hydroxy-3-methylglutaryl-CoA synthase 2): 3-hydroxy-3-methylglutaryl-CoA synthase deficiency (ORPHA:35701, very frequent)
- FSHR (follicle stimulating hormone receptor): 46,XX gonadal dysgenesis (ORPHA:243, occasional)
- GATA6 (GATA binding protein 6): conotruncal heart malformations (OMIM:217095)
- ZNRF3 (zinc and ring finger 3): Adrenocortical carcinoma (ORPHA:1501, frequent)
- PEX14 (peroxisomal biogenesis factor 14): Neonatal adrenoleukodystrophy (ORPHA:44, very frequent)
- NUP107 (nucleoporin 107): 46,XX gonadal dysgenesis (ORPHA:243, occasional)
- CHST6 (carbohydrate sulfotransferase 6): Macular corneal dystrophy (ORPHA:98969, very frequent)
- GNE (glucosamine (UDP-N-acetyl)-2-epimerase/N-acetylmannosamine kinase): Sialuria (ORPHA:3166, very frequent)
- TCIRG1 (T cell immune regulator 1, ATPase H+ transporting V0 subunit a3): Autosomal recessive malignant osteopetrosis (ORPHA:667, very frequent)
- POLR3H (RNA polymerase III subunit H): 46,XX gonadal dysgenesis (ORPHA:243, occasional)
- KIF1A (kinesin family member 1A): neuropathy, hereditary sensory and autonomic, type 2A (OMIM:201300)
- ARSA (arylsulfatase A): Metachromatic leukodystrophy, adult form (ORPHA:309271, occasional); Metachromatic leukodystrophy, juvenile form (ORPHA:309263, occasional); Metachromatic leukodystrophy, late infantile form (ORPHA:309256, occasional)
- TBX1 (T-box transcription factor 1): conotruncal heart malformations (OMIM:217095)
- PEX2 (peroxisomal biogenesis factor 2): Neonatal adrenoleukodystrophy (ORPHA:44, very frequent)
- PEX1 (peroxisomal biogenesis factor 1): Neonatal adrenoleukodystrophy (ORPHA:44, very frequent)
- YARS2 (tyrosyl-tRNA synthetase 2): Mitochondrial myopathy and sideroblastic anemia (ORPHA:2598, very frequent)
- PEX11B (peroxisomal biogenesis factor 11 beta): Neonatal adrenoleukodystrophy (ORPHA:44, very frequent)
- PEX13 (peroxisomal biogenesis factor 13): Neonatal adrenoleukodystrophy (ORPHA:44, very frequent)
- PEX19 (peroxisomal biogenesis factor 19): Neonatal adrenoleukodystrophy (ORPHA:44, very frequent)
- PPT1 (palmitoyl-protein thioesterase 1): neuronal ceroid lipofuscinosis 1 (OMIM:256730)
- MTHFR (methylenetetrahydrofolate reductase): Folate-Sensitive Neural Tube Defects (OMIM:601634)
- NKX2-6 (NK2 homeobox 6): conotruncal heart malformations (OMIM:217095)
- CLCN7 (Cl-/H+ antiporter 7): Autosomal recessive malignant osteopetrosis (ORPHA:667, very frequent)
- ZSWIM7 (zinc finger SWIM-type containing 7): 46,XX gonadal dysgenesis (ORPHA:243, occasional)

Phenotype: Abnormality of metabolism/homeostasis
Identifier: HP:0001939
Synonyms: Laboratory abnormality; Metabolism abnormality
Parent terms: is a Phenotypic abnormality
Child terms with annotated genes: Ketosis (72); Abnormality of urine homeostasis (805); Abnormal circulating electrolyte concentration (360); Abnormal cellular physiology (666); Amyloid deposition (50); Abnormal homeostasis (1855); Abnormal drug response (3); Abnormal erythrocyte sedimentation rate (82); Abnormal CSF metabolite concentration (183); Abnormal CSF protein concentration (68); Abnormal stool composition (22); Abnormal circulating metabolite concentration (1459); Abnormal tissue metabolite concentration (293); Abnormal metabolism (72); Acute phase response (211); Abnormal enzyme concentration or activity (746); Positive infectious agent test (31)
